Organism: Schizosaccharomyces pombe
Source: PomBase single-locus phenotype annotations

Genes whose perturbation gives this phenotype (1):
- myo1 (myosin I myo1): myo1delta (deletion, transcript expression level) PMID:26345368

Phenotype: decreased level of stress responsive gene mRNA during cellular response to phosphate starvation
A cell phenotype observed in the vegetative growth phase of the life cycle in which the amount of one or more messenger RNAs that are normally expressed during a cellular response to stress measured in a cell is lower than normal (i.e. lower than observed in wild-type cells during vegetative growth) during a cellular response to phosphate starvation.
Identifier: FYPO:0004971
Synonyms: decreased level of cellular response to stress gene mRNA during cellular response to phosphate starvation; decreased level of stress responsive gene mRNA during cellular response to phosphate starvation during vegetative growth; decreased level of stress responsive gene RNA during cellular response to phosphate starvation; decreased level of stress responsive gene transcripts during cellular response to phosphate starvation; decreased mRNA level of stress responsive genes during cellular response to phosphate starvation; reduced level of stress responsive gene mRNA during cellular response to phosphate starvation
Parent terms: is a decreased level of stress responsive gene mRNA during vegetative growth
